Organism: Mus musculus
Source: Mouse Genome Informatics, Mammalian Phenotype annotations of single-gene genotypes

Genes whose perturbation gives this phenotype (4):
- Foxn1 (forkhead box N1): Foxn1<tm1Nrm>/Foxn1<tm1Nrm> PMID:14528302
- Itpkb (inositol 1,4,5-trisphosphate 3-kinase B): Itpkb<tm1Ssch>/Itpkb<tm1Ssch> PMID:14517551
- Relb (Relb proto-oncogene, NFKB subunit): Relb<Tg(H2-K1/GH1)106Bri>/Relb<Tg(H2-K1/GH1)106Bri> PMID:1443055
- Tcra (T cell receptor alpha chain): Tcra<tm1Mjo>/Tcra<tm1Mjo> PMID:1604321

Phenotype: absent thymus medulla
lacking the inner area of thymus lobules
Identifier: MP:0013587
Synonyms: absent thymic medulla
Parent terms: is a abnormal thymus medulla morphology
